GO term: GTPase activating protein binding
Species: Danio rerio
Database: Gene Ontology annotations
Description: Binding to a GTPase activating protein.
Identifier: GO:0032794
Synonyms: GAP binding
Parent terms: is a protein binding
Aspect: molecular function
Evidence codes: IBA biological aspect of ancestor; IPI physical interaction

Genes annotated directly (3):
- nkiras1 (NFKB inhibitor interacting Ras-like 1): enables, IBA
- nkiras2 (NFKB inhibitor interacting Ras-like 2): enables, IBA
- sec14l8 (SEC14-like lipid binding 8): enables, IPI with plcd4a (has input plcd4a) PMID:28463110
